Organism: Mus musculus
Source: miEAA, GO Annotations indirect mature

microRNAs (58):
- mmu-miR-133a-3p
- mmu-miR-143-3p
- mmu-miR-144-3p
- mmu-miR-145a-5p
- mmu-miR-148a-3p
- mmu-miR-152-3p
- mmu-miR-155-5p
- mmu-miR-17-5p
- mmu-miR-18a-5p
- mmu-miR-1904
- mmu-miR-19a-3p
- mmu-miR-19b-3p
- mmu-miR-1a-3p
- mmu-miR-205-5p
- mmu-miR-20a-5p
- mmu-miR-214-3p
- mmu-miR-216a-5p
- mmu-miR-217-5p
- mmu-miR-21a-5p
- mmu-miR-23a-5p
- mmu-miR-26a-5p
- mmu-miR-26b-5p
- mmu-miR-297b-3p
- mmu-miR-301a-3p
- mmu-miR-3098-3p
- mmu-miR-30e-5p
- mmu-miR-335-3p
- mmu-miR-344d-3p
- mmu-miR-344e-3p
- mmu-miR-3473a
- mmu-miR-365-3p
- mmu-miR-369-3p
- mmu-miR-374b-5p
- mmu-miR-376c-3p
- mmu-miR-410-3p
- mmu-miR-425-5p
- mmu-miR-466a-3p
- mmu-miR-466d-3p
- mmu-miR-466e-3p
- mmu-miR-466f-5p
- mmu-miR-466h-5p
- mmu-miR-466j
- mmu-miR-466m-5p
- mmu-miR-466n-3p
- mmu-miR-466q
- mmu-miR-467g
- mmu-miR-486a-5p
- mmu-miR-494-3p
- mmu-miR-499-5p
- mmu-miR-544-3p
- mmu-miR-568
- mmu-miR-669f-3p
- mmu-miR-669m-3p
- mmu-miR-669m-5p
- mmu-miR-687
- mmu-miR-696
- mmu-miR-712-5p
- mmu-miR-741-3p

microRNA set: cellular response to ethanol (GO:0071361)
